# LRRK2 (leucine rich repeat kinase 2)

Organism: Homo sapiens
Source: PTMsigDB
Category: kinase substrate sites from in vitro kinase-to-phosphosite screens

Substrates and sites (13):
- DIDO1 (death inducer-obliterator 1): S1456
- MAP3K7 (mitogen-activated protein kinase kinase kinase 7): S412
- JPT1 (Jupiter microtubule associated homolog 1): S42
- PRRC2A (proline rich coiled-coil 2A): S457
- HPS5 (HPS5 biogenesis of lysosomal organelles complex 2 subunit 2): S347
- OFD1 (OFD1 centriole and centriolar satellite protein): S859
- FNBP1 (formin binding protein 1): S431
- FNBP1L (formin binding protein 1 like): S431
- OSTF1 (osteoclast stimulating factor 1): S202
- LRRK2 (leucine rich repeat kinase 2): S973
- IRF2BP2 (interferon regulatory factor 2 binding protein 2): S455; S457
- GPS1 (G protein pathway suppressor 1): S464
- SERBP1 (SERPINE1 mRNA binding protein 1): S243
